Organism: Homo sapiens
Source: miEAA, miRPathDB GO Biological process mature

microRNAs (1):
- hsa-miR-505-5p

microRNA set: inflammatory response to antigenic stimulus
